Organism: Mus musculus
Source: MSigDB 2026.2.Mm, GO biological process

Members (34):
Cnr1, Adra2a, Hcar2, Plin1, Plin5, Acacb, Akt1, Pak4, Gpld1, Mfsd2a, Il1b, Ins2, Crtc3, Alk, Apoc3, Hcar1, Pik3cg, Bscl2, Gimap5, Apoc1, Etfbkmt, Cidec, Prkaa1, Gimap3, Ppp1ca,
Pde3b, Ins1, Fmc1, Apoa2, Adora1, Sorl1, Tnf, Cidea, Endou

Set: GOBP_NEGATIVE_REGULATION_OF_LIPID_CATABOLIC_PROCESS
negative regulation of lipid catabolic process
Exact source: GO:0050995
